Familial Amyloidosis
Homo sapiens, Rat Genome Database disease ontology annotations

Diseases in which there is a familial pattern of AMYLOIDOSIS.

Identifier: DOID:9004492
Synonyms: Familial Amyloidoses; hereditary amyloidoses; hereditary amyloidosis
Parent terms: is a inherited metabolic disorder; is a amyloidosis
Child terms with annotated genes: hereditary systemic amyloidosis 2 (3); primary cutaneous amyloidosis (5); CST3-related cerebral amyloid angiopathy (3); APP-related cerebral amyloid angiopathy (2); X-linked reticulate pigmentary disorder (1); Familial Amyloid Polyneuropathies (9); hereditary systemic amyloidosis 5 (1)
Evidence codes: EXP inferred from experiment; IAGP association of genotype and phenotype; IEA electronic annotation; IEP expression pattern

Genes annotated directly (7):
- APOA1 (apolipoprotein A1): IEP PMID:22495291
- CST3 (cystatin C): IAGP PMID:3517880
- FGA (fibrinogen alpha chain): EXP from CTD PMID:8097946; IAGP PMID:8097946
- GSN (gelsolin): IAGP PMID:2175344
- LYZ (lysozyme): IAGP PMID:12675840; IAGP PMID:8464497
- RET (ret proto-oncogene): EXP from CTD PMID:12864791
- TTR (transthyretin): EXP from CTD PMID:17701470; IAGP PMID:15995833; IEA from GAD PMID:15118671

Further genes annotated to more specific terms (14):
APOE, APP, CFHR1, CLU, F10, F2, GPNMB, IL31RA, ITM2B, OSMR, PKP2, POLA1, TACSTD2, TGFBI
